bract
Homo sapiens, Harmonizome dataset TISSUES Text-mining Tissue Protein Expression Evidence Scores

A small modified leaf in a flower cluster. (BRENDA Tissue and Enzyme Source Ontology, BTO_0002222)

Set type: tissue
Association: protein-tissue associations from automated text-mining of biomedical literature
Measurement: association by text-mining

Genes (32):
- BOLL (boule RNA binding protein)
- AXIN2 (axin 2)
- MVB12A (multivesicular body subunit 12A)
- DNAJC22 (DnaJ heat shock protein family (Hsp40) member C22)
- BIN3 (bridging integrator 3)
- RPL32 (ribosomal protein L32)
- MATK (megakaryocyte-associated tyrosine kinase)
- PPA1 (inorganic pyrophosphatase 1)
- DEFB1 (defensin beta 1)
- PRSS21 (serine protease 21)
- MIXL1 (Mix paired-like homeobox)
- MEFV (MEFV innate immunity regulator, pyrin)
- CPB2 (carboxypeptidase B2)
- ARHGEF1 (Rho guanine nucleotide exchange factor 1)
- MNX1 (motor neuron and pancreas homeobox 1)
- TBXA2R (thromboxane A2 receptor)
- AXL (AXL receptor tyrosine kinase)
- SAV1 (salvador family WW domain containing protein 1)
- GLA (galactosidase alpha)
- P4HB (prolyl 4-hydroxylase subunit beta)
- HAS1 (hyaluronan synthase 1)
- ITGA2 (integrin subunit alpha 2)
- CBLIF (cobalamin binding intrinsic factor)
- GUSB (glucuronidase beta)
- MLN (motilin)
- HDC (histidine decarboxylase)
- MYB (MYB proto-oncogene, transcription factor)
- HPGDS (hematopoietic prostaglandin D synthase)
- TRIM37 (tripartite motif containing 37)
- MGAM (maltase-glucoamylase)
- CA2 (carbonic anhydrase 2)
- KNG1 (kininogen 1)
